# ACE

Organism: Homo sapiens
Source: miEAA, NPInter mature

microRNAs (3):
- hsa-miR-1184
- hsa-miR-22-3p
- hsa-miR-593-3p
